Organism: Caenorhabditis elegans
Source: WormBase anatomy annotations

Genes expressed here (7):
- egl-18 (Putative transcription factor egl-18): WBPaper00004833
- elt-6 (Transcription factor elt-6): WBPaper00004833
- hcp-3 (Histone H3-like centromeric protein hcp-3): uncertain, WBPaper00005281
- nhr-2 (Nuclear hormone receptor family member nhr-2): uncertain, WBPaper00002779
- pha-4 (Defective pharyngeal development protein 4): WBPaper00040986 | enriched, WBPaper00061340
- ten-1 (EGF-like domain-containing protein;Teneurin-1;Tox-GHH domain-containing protein): WBPaper00025239
- unc-130 (Forkhead box protein unc-130): WBPaper00040986 | enriched, WBPaper00061340

Genes expressed here: WBPaper00040986 (5):
- attf-4 (AT hook-containing protein attf-4)
- eef-1A.1 (Elongation factor 1-alpha)
- myrf-2 (Myelin regulatory factor homolog 2, N-terminal)
- nhr-49 (NR LBD domain-containing protein;Nuclear hormone receptor family member nhr-49)
- zip-8 (bZIP transcription factor 8)

Genes expressed here: enriched, WBPaper00061340 (298):
aakb-2 act-1 adah-1 adr-2 AH9.3 ani-1 aph-2 arch-1 atg-4.1 atz-1 B0432.8 bath-10 bath-33 blos-9 brd-1 C02B8.1 C06E1.1 C08F1.10 C08F1.6 C18A3.7 C33D9.13 C34F6.5 C35D10.7 C40A11.3 C40A11.4
C40A11.6 C41D11.9 C42C1.12 C42C1.8 C44C10.5 C48D1.1 C50B8.4 cab-1 cam-1 capg-2 cav-1 ccm-2 cdk-1 cdl-1 cec-3 cec-5 ced-8 ces-1 cest-34 cest-7 cha-1 chd-3 citk-1 cki-1 clec-29
cnd-1 cnt-2 cogc-8 col-99 cpf-1 cpn-1 cpsf-2 csn-4 cya-1 cyb-1 cyp-34A9 D2030.8 dbr-1 del-4 dgn-1 dhhc-12 dnj-27 dod-6 dpff-1 drsh-1 eak-4 eat-20 EEED8.15 efn-4 egl-46
epc-1 epg-7 erh-2 erl-1 exc-7 F07C4.10 F07C4.11 F17A9.4 F20C5.5 F26E4.7 F28B4.4 F28H6.8 F39F10.4 F40G9.15 F40G9.5 F40G9.6 F44B9.8 F44F1.4 F46C3.7 F47E1.4 F48E3.6 F53B2.5 F53B2.8 F56A8.3 F56A8.5
F56H9.2 F57G12.1 F59C12.3 fbxa-108 fbxa-128 fbxa-14 fbxb-107 fbxb-35 fbxb-37 fbxb-77 fbxb-78 fbxc-19 fbxc-25 fbxc-34 fbxc-36 fbxc-39 fbxc-42 fbxc-51 fbxl-5 fezf-1 fipr-29 flh-1 flh-3 fmi-1 gcna-1
gem-4 gfl-1 glel-1 glit-1 gpch-1 gpn-1 grl-31 grsp-2 ham-1 hda-2 hil-2 hil-3 his-24 his-7 hlh-14 hmg-1.1 hmg-1.2 hmg-11 hpl-2 hpo-12 hrg-14 hrpa-1 hsr-9 hst-2 htz-1
ify-1 iglr-3 ins-2 ins-3 inx-2 inx-3 itsn-1 JC8.7 K01A6.5 K03H1.7 K04H8.3 K11G9.5 kgb-2 klp-18 knl-2 knl-3 lam-3 lsd-1 ltah-1.2 M106.2 mab-20 mec-6 meg-2 mekk-3 mff-1
mig-10 mnk-1 mom-4 ncam-1 ncbp-2 nfyb-1 nhr-38 nhr-67 nlp-59 npp-26 ntl-2.2 pafo-1 pash-1 phf-10 phf-5 pif-1 piki-1 pot-1 ptrg-1 pygo-1 R04A9.9 R04E5.9 R05D3.8 R151.8 R166.3
rabr-1 rad-54.L2 rhgf-3 rle-1 rnr-2 sas-5 sas-6 set-14 sfxn-1.4 ska-1 ska-3 skr-20 skr-21 sld-5 slmp-1 smo-1 snpc-3.4 spp-11 sre-16 srh-234 ssl-1 sto-1 swsn-1 sys-1 syx-18
T04F8.9 T05H10.4 T05H4.11 T10B11.8 T10E9.2 T11B7.2 T16A1.10 T19H12.6 T23B5.4 T28B8.1 T28C6.3 T28C6.5 tag-325 tasp-1 tbc-9 tcl-2 thn-1 tol-1 ttc-37 ttc-5 ttll-5 ttx-1 tub-2 ubc-17 ugt-6
unc-34 ver-3 VY10G11R.1 W04A8.1 W04A8.4 wrm-1 xol-1 Y17G7B.23 Y17G9B.11 Y17G9B.2 Y17G9B.8 Y20F4.8 Y39G8B.2 Y42A5A.1 Y42H9AR.2 Y45G5AM.7 Y46G5A.8 Y47D3A.1 Y47G6A.31 Y47H9C.8 Y48G8AL.13 Y49E10.30 Y51H4A.1 Y51H7C.15 Y53F4B.20
Y53G8AR.6 Y57G11C.38 Y58A7A.5 Y59A8B.21 Y59A8B.24 Y5F2A.4 Y71F9AL.6 Y71H2AM.6 Y73C8B.2 Y82E9BL.18 Y82E9BR.17 Y92H12BR.3 Y94H6A.3 Y9D1A.1 zag-1 ZC204.13 zeel-1 zen-4 zipt-2.4 zipt-7.1 ZK1053.4 ZK899.2 ztf-11

Structure: ABprpapppa
embryonic cell
Identifier: WBbt:0005972
Parent terms: is a embryonic cell
